PMC6369349 F1
Homo sapiens, Enrichr library PFOCR Pathways 2023

Study: PMC6369349
Set type: genes read from a pathway figure of a published paper
Resource: https://pfocr.wikipathways.org/

Genes (9):
- FADD (Fas associated via death domain)
- TAB1 (TGF-beta activated kinase 1 (MAP3K7) binding protein 1)
- TAB2 (TGF-beta activated kinase 1 (MAP3K7) binding protein 2)
- TAB3 (TGF-beta activated kinase 1 (MAP3K7) binding protein 3)
- TNF (tumor necrosis factor)
- TRADD (TNFRSF1A associated via death domain)
- TRAF1 (TNF receptor associated factor 1)
- TRAF2 (TNF receptor associated factor 2)
- TRAF3 (TNF receptor associated factor 3)
